Organism: Dictyostelium discoideum
Source: Gene Ontology annotations
Aspect: biological process
Evidence codes: IBA biological aspect of ancestor; IEA electronic annotation; ISS sequence or structural similarity

Genes annotated directly (2):
- lysS (lysine-tRNA ligase): acts upstream of or within, ISS | involved in, IEA; IBA
- mlysS (leucyl-tRNA synthetase): acts upstream of or within, ISS | involved in, IEA; IBA

GO term: lysyl-tRNA aminoacylation
The process of coupling lysine to lysyl-tRNA, catalyzed by lysyl-tRNA synthetase. The lysyl-tRNA synthetase is a class-II synthetase. The activated amino acid is transferred to the 3'-OH group of a lysine-accetping tRNA.
Identifier: GO:0006430
Parent terms: is a tRNA aminoacylation for protein translation
